Organism: Homo sapiens
Source: ChEA3 tissue library, urinary
Content: genes co-expressed with the factor in samples of this tissue

Co-expressed genes (300):
PPP3R1, WDR26, SMG7, SMARCC1, DCAF1, HNRNPA3, KPNA1, UBE4B, NFYA, UBAP2L, TASOR, CGGBP1, NFXL1, WDR82, PDS5A, SETD2, PBRM1, DCAF17, WDR48, R3HDM1, ZMYM4, DHX15, SOS1, EIF4G3, CNOT1,
CCNT2, ASTE1, GSK3B, PDCD6IP, RIMOC1, PSME4, GPR75, ANKRD17, SEC24B, PUM2, CSDE1, PRRC2C, FBXO11, CAPRIN1, GATAD2B, MED1, EPC2, PDIK1L, ZKSCAN8, SRCAP, USP48, INTS7, PKN2, SF3B1, ARNT,
DROSHA, SFMBT1, CNOT6, PIK3R4, YLPM1, TTLL4, STRN, TOP2B, SFPQ, PAPOLA, EFCAB7, HNRNPD, TPR, LIN54, GPATCH8, MYSM1, SAP130, SMARCAD1, ZRANB2, ZNF654, TRA2B, MSL2, PIP5K1A, SLC10A7, PUM1,
PRKD3, CSNK2A2, AADAT, TRIP12, EPB41, UBE2V2P3, ZBTB49, KPNA4, TRMT13, SETD5, MSTO2P, RBM26, RFX7, CPSF7, NCOA6, RBM12, MTMR1, GOLPH3L, IQCB1, CLK2, EP400, NR1D2, OTUD4, SMC4, U2SURP,
TOPBP1, RYBP, BCL9, AP3M1, POLR1A, GUF1, BOLA2P2, SCAF8, RP11-177C12.1, AGO4, NRDC, TMEM131, WDR35, NONOP2, ZNF852, FAM117B, PRMT9, PLK4, PLAGL2, ZFP69, TSACC, OXSR1, PHKA1P1, SNRNP200, NAA50,
KIF15, ASXL2, KHDRBS1, RAVER2, LIN9, RPRD2, SH3GLB1, SIN3A, TADA1, HNRNPA1P59, VHL, MED12, IKZF5, TAF4, UBE2FP3, EIF4G2, NUP98, ZBTB26, TRIT1, RAPH1, AC012513.4, GPR52, PP2D1, CUL4B, STAG1,
LYPD6, ZNF197, RP11-553D4.2, EEF1A1P32, AHCTF1, LRRC39, FAM20B, DNAJC13, USP24, NUCLEOLIN, NEK4, PIAS3, OCRL, HSP90AB2P, MBTD1, TSLIG2, SIMC1, ZNF644, OSBPL11, RALGPS2, TAB2, RP11-775J23.2, TIGD2, ANAPC4, ARMC8,
AC021106.1, QSER1, MAML1, FAM193A, GCSAM, RP1-224A6.8, BAZ2A, POGZ, FUBP1, LATS1, ANKHD1-EIF4EBP3, GPATCH11, METAP1, CEP85, RBM45, ZC3H11A, RBFOX2, ABCA11P, RP11-46A10.8, SETDB1, ZBTB11, IPO7, TCERG1, POM121, RBBP4,
RP11-366M4.11, PAXIP1, DCTN4, UBQLN4, CAMSAP2, TARDBP, LARP1, NFRKB, RAB3GAP1, SESTD1, ANKRD28, CDC7, PDHA1P1, BTBD8, RP5-864K19.6, E2F8, SACM1L, SYNCRIP, DDI2, CUL3, MORF4L1P1, RP11-330C7.3, RPL12P20, ZNF326, POLR2B,
EMSY, DCAF16, RP13-1056D16.2, BBS7, HNRNPR, HEATR5B, SRRM1, HTT, AC007256.5, FCF1P7, NAA15, LUC7L2, AC125232.1, PPP1R8, CDK12, RP5-966M1.7, AL365181.1, UTP25, FCF1P2, METAP1D, TRIM62, CKAP5, SETP10, KDM3A, AC023271.1,
AC124914.3, PABIR2, ATF2, RP11-390G14.1, CDC73, RALGAPB, C3orf49, KIF1B, HSPE1P13, ZMYM1, ORC2, PRDM10, TOMM70, NUP153, PRKAB2, NAT10, RP11-537E18.1, ASB14, CLASP2, HNRNPA2B1, CLASP1, ZFP62, GTF3C3, PRPF38A, CNOT3,
QRICH1, APPL1, RP11-214J9.1, USF3, RP11-10L12.2, RC3H2, BCAS2P2, GORAB, DIS3, MASP2, CYP4Z1, PHOSPHO2, LDHAP2, RP11-225N10.3, HNRNPDL, ZFP69B, WDR33, XPO1, RP11-315D13.1, C4orf46, ZNF280C, GALNT13, PHF10, RP11-52I18.1, AURKAP1

Transcription factor: UBP1 (upstream binding protein 1)
